microRNA set: PDLIM1
Species: Homo sapiens
Database: miEAA, NPInter precursor

microRNAs (1):
- hsa-mir-320a
